Organism: Homo sapiens
Source: Gene Ontology annotations
Aspect: biological process
Evidence codes: IDA direct assay; IMP mutant phenotype

Genes annotated directly (5):
- CCT2 (chaperonin containing TCP1 subunit 2): acts upstream of positive effect, IMP (has input RNAcentral:URS000026BDF0_9606) PMID:25467444; IMP (has input RNAcentral:URS0000569A4A_9606) PMID:25467444; IMP (has input RNAcentral:URS000075D68F_9606) PMID:25467444
- CCT4 (chaperonin containing TCP1 subunit 4): acts upstream of positive effect, IMP (has input RNAcentral:URS000026BDF0_9606) PMID:25467444; IMP (has input RNAcentral:URS0000569A4A_9606) PMID:25467444; IMP (has input RNAcentral:URS000075D68F_9606) PMID:25467444
- DKC1 (dyskerin pseudouridine synthase 1): acts upstream of or within, IMP (has input RNAcentral:URS000026BDF0_9606) PMID:25467444; IMP (has input RNAcentral:URS0000569A4A_9606) PMID:25467444; IMP (has input RNAcentral:URS000075D68F_9606) PMID:25467444
- TCP1 (t-complex 1): acts upstream of positive effect, IMP (has input RNAcentral:URS000026BDF0_9606) PMID:25467444; IMP (has input RNAcentral:URS0000569A4A_9606) PMID:25467444; IMP (has input RNAcentral:URS000075D68F_9606) PMID:25467444
- WRAP53 (WD repeat containing antisense to TP53): involved in, IDA PMID:19285445; IMP (has input RNAcentral:URS000026BDF0_9606) PMID:25467444; IMP (has input RNAcentral:URS0000569A4A_9606) PMID:25467444; IMP (has input RNAcentral:URS000075D68F_9606) PMID:25467444

GO term: scaRNA localization to Cajal body
A process in which a small Cajal body-specific RNA is transported to, or maintained in, a Cajal body.
Identifier: GO:0090666
Parent terms: is a RNA localization to Cajal body
